Organism: Homo sapiens
Source: miEAA, miRPathDB Reactome mature

microRNAs (39):
hsa-miR-145-5p, hsa-miR-143-3p, hsa-miR-9-3p, hsa-miR-185-5p, hsa-miR-34b-3p, hsa-miR-423-3p, hsa-miR-668-3p, hsa-miR-21-5p, hsa-miR-214-3p, hsa-miR-4744, hsa-miR-6716-5p, hsa-miR-6510-5p, hsa-miR-584-5p, hsa-miR-451a, hsa-miR-2054, hsa-miR-5696, hsa-miR-15a-5p, hsa-miR-6760-5p, hsa-miR-101-5p, hsa-miR-146b-5p, hsa-miR-664b-3p, hsa-miR-195-5p, hsa-miR-34a-5p, hsa-miR-624-5p, hsa-miR-125a-5p,
hsa-miR-106a-5p, hsa-miR-4509, hsa-miR-3134, hsa-miR-493-3p, hsa-miR-6853-5p, hsa-miR-6872-3p, hsa-miR-3152-3p, hsa-miR-1178-3p, hsa-miR-2114-5p, hsa-miR-146a-5p, hsa-miR-579-3p, hsa-miR-302d-5p, hsa-miR-892b, hsa-miR-302b-5p

microRNA set: Toll Like Receptor TLR1:TLR2 Cascade
